# positive regulation of DNA metabolic process

Organism: Arabidopsis thaliana
Source: Gene Ontology annotations
Aspect: biological process
Evidence codes: IEA electronic annotation

Any process that activates or increases the frequency, rate or extent of the chemical reactions and pathways involving DNA.

Genes annotated directly (1):
- INO80 (DNA helicase INO80-like protein): involved in, IEA

Further genes annotated to more specific terms (26):
- ABP1 (endoplasmic reticulum auxin binding protein 1)
- AT1G12790 (DNA ligase-like protein)
- AT2G32710 (Cyclin-dependent kinase inhibitor family protein)
- AT3G18580 (Nucleic acid-binding, OB-fold-like protein)
- AT4G32960 (BRISC/BRCA1-A complex protein)
- AT4G32970 (BRISC/BRCA1-A complex protein)
- AtPOT1a (Nucleic acid-binding, OB-fold-like protein)
- CCS52A2 (cell cycle switch protein 52 A2)
- CHR24 (chromatin remodeling 24)
- CR4 (crinkly4)
- CTC1 (conserved telomere maintenance component 1)
- DEK1 (calpain-type cysteine protease family)
- EYA (eyes absent-like protein)
- HEB2 (condensin-2 complex subunit H2-like protein)
- ICK1 (Cyclin-dependent kinase inhibitor family protein)
- ICK3 (Cyclin-dependent kinase inhibitor family protein)
- ICK5 (Cyclin-dependent kinase inhibitor family protein)
- ICK6 (inhibitor/interactor with cyclin-dependent kinase)
- KRP2 (KIP-related protein 2)
- KRP6 (KIP-related protein 6)
- LGO (LOSS OF GIANT CELLS FROM ORGANS)
- MTSSB (mitochondrially targeted single-stranded DNA binding protein)
- OSB1 (Primosome PriB/single-strand DNA-binding protein)
- OSB3 (organellar single-stranded DNA binding protein 3)
- OSB4 (organellar single-stranded DNA binding protein 4)
- PTAC9 (plastid transcriptionally active 9)

Identifier: GO:0051054
Synonyms: positive regulation of DNA metabolism; up regulation of DNA metabolic process; up-regulation of DNA metabolic process; upregulation of DNA metabolic process
Parent terms: is a positive regulation of macromolecule metabolic process; is a regulation of DNA metabolic process
Regulates: positively regulates DNA metabolic process
Child terms with annotated genes: positive regulation of telomere maintenance (1); positive regulation of DNA repair (5); positive regulation of DNA replication (19); positive regulation of DNA recombination (2); positive regulation of mitochondrial DNA metabolic process (6); positive regulation of DNA biosynthetic process (1)
